microRNA set: Actn1
Species: Mus musculus
Database: miEAA, miRTarBase mature

microRNAs (2):
mmu-miR-5101, mmu-miR-19b-3p
